mmu-miR-136-5p
Mus musculus, Enrichr library miRTarBase 2017

Set type: experimentally supported targets of a microRNA
Resource: http://mirtarbase.mbc.nctu.edu.tw/

Genes (285):
Abcc9 Acaa2 Acadsb Acer3 Acp2 Acvr1b Adam10 Adcy1 Aggf1 Ahi1 Akap7 Alg2 Anapc1 Ankrd12 Ankrd46 Ap3s2 Aqp3 Arrdc3 Atad1 Atrn B3galt5 Baz2b Bcan Bcl7c Bcorl1
Bltp1 Bptf Bri3bp Brip1 Brpf1 C3ORF70 Cacna1e Camk2a Camk2b Camsap2 Capn1 Capns1 Cbx5 Ccar1 Ccdc127 Ccnt2 Cd99l2 Cdc42se2 Cds2 Celf4 Celsr3 Cflar Clk4 Cntn2 Cog8
Coro2b Cpeb3 Cplx2 Cttn Cxadr Cyth3 Daxx Dcaf5 Dctn5 Ddx5 Dennd4c Dicer1 Diras2 Dlg3 Dmd Dmtn Dnajc5 Dnajc9 Dpp8 Dpy19l1 Ehmt1 Eif4e2 Elovl7 Epb41l1 Fbxl14
Fbxo25 Fbxw7 Fmn1 Foxp2 Fstl1 Fut9 Gabrb2 Gabrb3 Gal3st3 Galnt13 Galnt7 Gdap1 Gfod1 Gnaq Gnpda2 Gria1 Grin3a Haus2 Hip1 Hipk1 Hmg20a Hmgcr Hnrnpu Idua Igfbp2
Igfbp5 Il17rd Ipo5 Iqsec3 Irgq Islr Itga7 Jarid2 Jazf1 Jtb Kalrn Katnbl1 Kcnt2 Kdm4c Kdm7a KIAA1217 Kif21a Kif3b Klf3 Klhdc2 Kmt2a Kmt5c Lcor Lgi1 Lhfpl3
Limch1 Lmo2 Lsamp Man1b1 Maneal Map2 Map2k4 Map3k7 Mapk1 Mapk10 Mapk4 Mapk9 Mapt Marchf8 Mcmdc2 Mecp2 Mettl5 Mfap3l Mfhas1 Mgst1 Mindy2 Mlh3 Mlxip Mmd Mmgt1
Mmp17 Mtfr1 Mtmr4 Mtss2 Mycbp2 Mysm1 Myt1l N4bp1 Nap1l4 Narf Nav1 Negr1 Neo1 Nfib Nhlrc3 Nhsl1 Nlgn3 Npat Npc1 Nr2c2 Nrcam Nrxn1 Odf2 Olig3 Osbpl11
Osbpl2 Oxr1 Pafah1b1 Pag1 Pcdhga11 Pdf Pdhx Peg3 Pfkfb4 Phactr1 Phyh Ppm1f Ppp2r3a Ppp3cb Prkar2a Prkcb Prpf8 Prrc2c Psd3 Rab5a Rabgap1l Rap2a Rdh11 Reep2 Rgs7bp
Rnf139 Rnf20 Robo2 Rock2 Rtl1 Saraf Sbno1 Scamp5 Sdc3 Selenoi Sema4f Sema6d Senp5 Septin3 Sf3b1 Sh3pxd2b Sh3rf3 Slc12a2 Slc12a4 Slc12a5 Slc17a6 Rfc1 Slc1a4 Slc30a4 Slc35f3
Slc35h1 Slc36a4 Slc38a12 Slc44a2 Slc6a1 Slc6a6 Slc7a8 Smad3 Smarca4 Smarcc2 Snn Snrnp70 Sobp Spire1 Spock2 Stam Stk11ip Stx16 Tlcd5 Tmem168 Tmem248 Tmem87a Tmem8b Tmem9b Tmod2
Tmtc4 Tmx4 Tnfaip3 Tnrc6b Top3a Trak2 Trim2 Trim26 Trmt10a Tspan2 Tspan3 Tspoap1 Ttc33 Ttyh3 Uba6 Ulk4 Usp15 Vopp1 Wdr48 Wdr70 Wnk1 Wrnip1 Xkr6 Xrcc6 Zc3h12b
Zc3h4 Zcchc24 Zdhhc20 Zdhhc24 Zer1 Zfp354c Zfp46 Zfp664 ZNF169 Znrf2
